Organism: Homo sapiens
Source: Harmonizome dataset COMPARTMENTS Text-mining Protein Localization Evidence Scores
Set type: cellular component
Association: protein-cellular component associations from automated text-mining of biomedical literature
Measurement: association by text-mining

Genes (47):
- CRIPTO (cripto, EGF-CFC family member)
- ACVR1B (activin A receptor type 1B)
- NODAL (nodal growth differentiation factor)
- ACVR1C (activin A receptor type 1C)
- LEFTY2 (left-right determination factor 2)
- SOX17 (SRY-box transcription factor 17)
- GPC5 (glypican 5)
- DACT2 (dishevelled binding antagonist of beta catenin 2)
- SMAD2 (SMAD family member 2)
- TRIM33 (tripartite motif containing 33)
- GDF3 (growth differentiation factor 3)
- NPTX1 (neuronal pentraxin 1)
- ACVR2A (activin A receptor type 2A)
- TGFB1 (transforming growth factor beta 1)
- LEFTY1 (left-right determination factor 1)
- CYP26B1 (cytochrome P450 family 26 subfamily B member 1)
- CHRD (chordin)
- ACVR2B (activin A receptor type 2B)
- GLDN (gliomedin)
- FOXH1 (forkhead box H1)
- SOX3 (SRY-box transcription factor 3)
- SOX1 (SRY-box transcription factor 1)
- STRA8 (stimulated by retinoic acid 8)
- FGF9 (fibroblast growth factor 9)
- SMAD4 (SMAD family member 4)
- TNR (tenascin R)
- MIXL1 (Mix paired-like homeobox)
- PTPRZ1 (protein tyrosine phosphatase receptor type Z1)
- FGF10 (fibroblast growth factor 10)
- BMP4 (bone morphogenetic protein 4)
- BMPR1A (bone morphogenetic protein receptor type 1A)
- CCL4 (C-C motif chemokine ligand 4)
- LAMA2 (laminin subunit alpha 2)
- DKK1 (dickkopf Wnt signaling pathway inhibitor 1)
- BMP2 (bone morphogenetic protein 2)
- HK2 (hexokinase 2)
- RALA (RAS like proto-oncogene A)
- PAX6 (paired box 6)
- VCAN (versican)
- ARRB1 (arrestin beta 1)
- FST (follistatin)
- CYP7A1 (cytochrome P450 family 7 subfamily A member 1)
- NOG (noggin)
- SMAD7 (SMAD family member 7)
- KDR (kinase insert domain receptor)
- LAMB2 (laminin subunit beta 2)
- F2R (coagulation factor II thrombin receptor)

Set: nodal receptor complex
A protein complex containing at least a type II activin receptor, a type I activin receptor, and a coreceptor (EGF-CFC protein) such as Cripto or Cryptic. Nodal receptor complexes are capable of binding a nodal protein and transducing the signal into the cell. (Gene Ontology, GO_0038104)
